Organism: Mus musculus
Source: Mouse Genome Informatics, Mammalian Phenotype annotations of single-gene genotypes

Genes whose perturbation gives this phenotype (2):
- Plat (plasminogen activator, tissue): Plat<tm1Mlg>/Plat<tm1Mlg> PMID:11891190
- Zap70 (zeta-chain (TCR) associated protein kinase): Zap70<m1Saka>/Zap70<m1Saka> PMID:14647385

Phenotype: chronic joint inflammation
persistent inflammatory response in the joints, often caused by persistent infection or during an autoimmune response
Identifier: MP:0002935
Parent terms: is a chronic inflammation; is a joint inflammation
